Compound: CHEMBL3403664
Species: Homo sapiens
Database: Probes & Drugs

Targets (4):
- PIK3CA (phosphatidylinositol-4,5-bisphosphate 3-kinase catalytic subunit alpha): biochemical pActivity 6.04
- PIK3CG (phosphatidylinositol-4,5-bisphosphate 3-kinase catalytic subunit gamma): biochemical pActivity 6.66
- PIK3CD (phosphatidylinositol-4,5-bisphosphate 3-kinase catalytic subunit delta): biochemical pActivity 9.15; cellular pActivity 10.0
- PIK3CB (phosphatidylinositol-4,5-bisphosphate 3-kinase catalytic subunit beta): biochemical pActivity 6.29
